# HP_LOSS_OF_EYELASHES

Organism: Homo sapiens
Source: MSigDB 2026.2.Hs, Human Phenotype Ontology

Loss of eyelashes. This term refers to the loss of eyelashes that were previously present. [https://orcid.org/0000-0002-0736-9199]

Members (16):
ABCA12 ALOX12B ALOXE3 ASPRV1 CYP4F22 GATA1 LIPN LMNA NIPAL4 RNU4ATAC SDR9C7 SULT2B1 TGM1 UROD UROS ZMPSTE24

Exact source: HP:0011457
